actin filament depolymerization
Xenopus tropicalis, Gene Ontology annotations

Disassembly of actin filaments by the removal of actin monomers from a filament.

Identifier: GO:0030042
Synonyms: actin depolymerization
Parent terms: is a actin polymerization or depolymerization; is a protein depolymerization
Child terms with annotated genes: actin filament fragmentation (3)
Aspect: biological process
Evidence codes: IBA biological aspect of ancestor; IEA electronic annotation; ISS sequence or structural similarity

Genes annotated directly (3):
- cfl1 (cofilin 1 (non-muscle)): acts upstream of or within, IEA; ISS
- cfl2 (cofilin 2 (non-muscle)): acts upstream of or within, IEA; ISS
- dstn (destrin, actin depolymerizing factor): acts upstream of or within, IEA

Genes annotated directly: involved in, IBA (4):
twf1, mical3, mical2, twf2
